MAPK cascade (GO:0000165)
Caenorhabditis elegans, WormEnrichr library GO Biological Process 2018

Set type: genes annotated to a Gene Ontology biological process

Genes (23):
- cebp-1 (CCAAT/enhancer-binding protein homolog 1)
- dlk-1 (Mitogen-activated protein kinase kinase kinase dlk-1)
- gck-2 (Mitogen-activated protein kinase kinase kinase kinase)
- jnk-1 (Stress-activated protein kinase jnk-1)
- kgb-1 (GLH-binding kinase 1)
- lin-45 (Raf homolog serine/threonine-protein kinase)
- mak-1 (MAP kinase-activated protein kinase mak-1)
- mak-2 (MAP kinase-activated protein kinase mak-2)
- mek-1 (Dual specificity mitogen-activated protein kinase kinase mek-1)
- mig-15 (Serine/threonine-protein kinase mig-15)
- mkk-4 (MAP kinase kinase mkk-4)
- mlk-1 (Mitogen-activated protein kinase kinase kinase mlk-1)
- mom-4 (Mitogen-activated protein kinase kinase kinase mom-4)
- nsy-1 (Mitogen-activated protein kinase kinase kinase nsy-1;mitogen-activated protein kinase kinase kinase)
- pat-4 (Integrin-linked protein kinase homolog pat-4)
- pkc-1 (Protein kinase C;Protein kinase C-like 1B)
- pmk-1 (Mitogen-activated protein kinase pmk-1)
- pmk-3 (Mitogen-activated protein kinase pmk-3;mitogen-activated protein kinase)
- sek-1 (Dual specificity mitogen-activated protein kinase kinase sek-1)
- strd-1 (STE20-related kinase adapter protein strd-1)
- unc-43 (Calcium/calmodulin-dependent protein kinase II association-domain domain-containing protein;Calcium/calmodulin-dependent protein kinase type II)
- vhp-1 (Tyrosine-protein phosphatase vhp-1;protein-tyrosine-phosphatase)
- zak-1 (Mitogen-activated protein kinase kinase kinase zak-1)
